Gene set: socs6
Organism: Homo sapiens
Source: Harmonizome dataset GeneRIF Biological Term Annotations
Set type: biological term
Association: gene-biological term associations from literature-supported statements describing functions of genes
Measurement: association by literature curation
suppressor of cytokine signaling 6. The protein encoded by this gene contains a SH2 domain and a CIS homolog domain. The protein thus belongs to the cytokine-induced STAT inhibitor (CIS), also known as suppressor of cytokine signaling (SOCS) or STAT-induced STAT inhibitor (SSI), protein family. CIS family members are known to be cytokine-inducible negative regulators of cytokine signaling. The expression of this gene can be induced by GM-CSF and EPO in hematopoietic cells. A high expression level of this gene was found in factor-independent chronic myelogenous leukemia (CML) and erythroleukemia (HEL) cell lines. [provided by RefSeq, Jul 2008] (NCBI Entrez Gene Database, 9306)

Genes (11):
BCAR1 MIR17 SOCS5 PRKCD RBCK1 DNM1L SOCS2 KIT FLT3 SOCS6 STAT3
